# mmu-miR-455-3p

Organism: Mus musculus
Source: DIANA-TarBase v9

Targets supported by HITS-CLIP (38):
- Abca1 (ATP-binding cassette, sub-family A member 1)
- Abcc2 (ATP-binding cassette, sub-family C member 2)
- Actr8 (ARP8 actin-related protein 8)
- Akt2 (Akt serine/threonine kinase 2)
- Atl3 (atlastin GTPase 3)
- Bcl9 (B cell CLL/lymphoma 9)
- Cd163 (CD163 antigen)
- Ces1c (carboxylesterase 1C)
- Cldn3 (claudin 3)
- Cltc (clathrin heavy chain)
- Coq9 (coenzyme Q9)
- Cpeb2 (cytoplasmic polyadenylation element binding protein 2)
- Cpeb4 (cytoplasmic polyadenylation element binding protein 4)
- Daam1 (dishevelled associated activator of morphogenesis 1)
- Eps15 (EGFR pathway substrate 15)
- Fermt2 (fermitin family member 2)
- Hpgd (hydroxyprostaglandin dehydrogenase 15 (NAD))
- Hspa5 (heat shock protein family A (Hsp70) member 5)
- Ing3 (inhibitor of growth family, member 3)
- Ipo5 (importin 5)
- Mia2 (MIA SH3 domain ER export factor 2)
- Mlxipl (MLX interacting protein-like)
- Mst1 (macrophage stimulating 1 (hepatocyte growth factor-like))
- Opa1 (OPA1, mitochondrial dynamin like GTPase)
- Pank1 (pantothenate kinase 1)
- Pdcl (phosducin-like)
- Phf8 (PHD finger protein 8)
- Plcg1 (phospholipase C, gamma 1)
- Prmt9 (protein arginine methyltransferase 9)
- Rab1b (RAB1B, member RAS oncogene family)
- Ripor2 (RHO family interacting cell polarization regulator 2)
- Rxra (retinoid X receptor alpha)
- Slc25a20 (solute carrier family 25 (mitochondrial carnitine/acylcarnitine translocase), member 20)
- Sptan1 (spectrin alpha, non-erythrocytic 1)
- Tbcel (tubulin folding cofactor E-like)
- Tmem183a (transmembrane protein 183A)
- Tmem205 (transmembrane protein 205)
- Tspan12 (tetraspanin 12)

Targets supported by qCLASH (2):
- Sez6l (seizure related 6 homolog like)
- Tmem38b (transmembrane protein 38B)

Targets supported by qPCR (1):
- Col27a1 (collagen, type XXVII, alpha 1)
